# flavin-dependent sulfhydryl oxidase activity

Organism: Caenorhabditis elegans
Source: Gene Ontology annotations
Aspect: molecular function
Evidence codes: IBA biological aspect of ancestor; IEA electronic annotation; ISS sequence or structural similarity

Catalysis of the reaction: [protein]-dithiol + O2 = [protein]-disulfide + H2O2 using FAD as a cofactor, leading to formation of disulfide bridges in proteins.

Genes annotated directly (1):
- ero-1 (Endoplasmic oxidoreductin;Endoplasmic reticulum oxidoreductin-1): enables, ISS; IEA

Genes annotated directly: enables, IEA; IBA (4):
- F35G2.1 (Sulfhydryl oxidase)
- F47B7.2 (Sulfhydryl oxidase)
- F56C11.3 (Sulfhydryl oxidase)
- T10H10.2 (Sulfhydryl oxidase)

Identifier: GO:0016971
Synonyms: flavin-linked sulfhydryl oxidase activity
Parent terms: is a protein-disulfide reductase activity; is a thiol oxidase activity
